# Hitchhiker thumb

Organism: Homo sapiens
Source: Human Phenotype Ontology gene annotations

With the hand relaxed and the thumb in the plane of the palm, the axis of the thumb forms an angle of at least 90 degrees with the long axis of the hand.

Genes with this phenotype in their diseases (7):
- BPNT2 (3'(2'), 5'-bisphosphate nucleotidase 2): chondrodysplasia with joint dislocations, gPAPP type (OMIM:614078, 1/4)
- SLC26A2 (solute carrier family 26 member 2): Atelosteogenesis type II (ORPHA:56304, frequent); atelosteogenesis type II (OMIM:256050, 11/11); diastrophic dysplasia (OMIM:222600); 1 more
- CILK1 (ciliogenesis associated kinase 1): endocrine-cerebro-osteodysplasia syndrome (OMIM:612651, 1/6)
- CHSY1 (chondroitin sulfate synthase 1): temtamy preaxial brachydactyly syndrome (OMIM:605282, 10/10)
- FLNB (filamin B): atelosteogenesis type III (OMIM:108721)
- ALG9 (ALG9 alpha-1,2-mannosyltransferase): ALG9-CDG (ORPHA:79328, occasional)
- MEGF8 (multiple EGF like domains 8): MEGF8-related Carpenter syndrome (OMIM:614976, 2/5)

Identifier: HP:0001234
Synonyms: Abducted thumb
Parent terms: is a Radial deviation of finger; is a Deviation of the thumb; is a Abnormality of the distal phalanx of the thumb
